Phenotype: neoplastic lung
Species: Xenopus tropicalis
Database: Xenbase phenotype annotations
Description: The presence of abnormally proliferating masses of cells in lung.
Identifier: XPO:0141648
Synonyms: tumorous lung

Genes whose perturbation gives this phenotype (2):
- rbl1 (retinoblastoma-like 1): CRISPR PMID:27739525
- rb1 (retinoblastoma 1): CRISPR PMID:27739525
